protein quality control for misfolded or incompletely synthesized proteins
Arabidopsis thaliana, Gene Ontology annotations

The chemical reactions and pathways resulting in the breakdown of misfolded or attenuated proteins.

Identifier: GO:0006515
Synonyms: degradation of misfolded or incompletely synthesized proteins; misfolded or incompletely synthesized protein breakdown; misfolded or incompletely synthesized protein catabolic process; misfolded or incompletely synthesized protein catabolism; misfolded or incompletely synthesized protein degradation; protein quality control (PQC)
Parent terms: is a protein catabolic process
Child terms with annotated genes: cytoplasm protein quality control (3)
Aspect: biological process
Evidence codes: IBA biological aspect of ancestor; IDA direct assay; IEA electronic annotation; IMP mutant phenotype

Genes annotated directly (5):
- LON1 (lon protease 1): involved in, IDA PMID:40685659; IEA; IBA
- LON2 (lon protease 2): involved in, IEA
- LON3 (lon protease 3): involved in, IEA; IBA
- LON4 (lon protease 4): involved in, IEA; IBA
- NSI (nuclear shuttle interacting): involved in, IMP PMID:33806011

Genes annotated directly: involved in, IBA (14):
- AT1G09130 (ATP-dependent caseinolytic (Clp) protease/crotonase family protein)
- AT2G35360 (ubiquitin family protein)
- AT3G54130 (Josephin family protein)
- AT5G51740 (Peptidase family M48 family protein)
- CHIP (carboxyl terminus of HSC70-interacting protein)
- CLP2 (CLP protease proteolytic subunit 2)
- clpP (ATP-dependent Clp protease proteolytic subunit)
- CLPP3 (CLP protease proteolytic subunit 3)
- CLPP4 (CLP protease P4)
- CLPP5 (nuclear encoded CLP protease 5)
- CLPP6 (CLP protease proteolytic subunit 6)
- CLPR1 (CLP protease proteolytic subunit 1)
- CLPR4 (CLP protease R subunit 4)
- NCLPP7 (nuclear-encoded CLP protease P7)

Further genes annotated to more specific terms (3):
AT1G26800 BAG1 BIG
